# P granule

Organism: Homo sapiens
Source: miEAA, miRPathDB GO Cellular component mature

microRNAs (1):
hsa-miR-455-5p
